# Starch and Sucrose Metabolism

Organism: Homo sapiens
Source: PathWhiz, Enrichment Map gene sets

Genes (13):
- PGM1 (phosphoglucomutase 1)
- UGP2 (UDP-glucose pyrophosphorylase 2)
- GPI (glucose-6-phosphate isomerase)
- LOC539383
- GAA (alpha glucosidase)
- AGL (amylo-alpha-1,6-glucosidase and 4-alpha-glucanotransferase)
- PYGL (glycogen phosphorylase L)
- HK1 (hexokinase 1)
- GUSB (glucuronidase beta)
- UGT3A1 (UDP glycosyltransferase family 3 member A1)
- PGM2L1 (phosphoglucomutase 2 like 1)
- GYS1 (glycogen synthase 1)
- UGDH (UDP-glucose 6-dehydrogenase)

Identifier: PW088271
